# membrane (part 4 of 5)

Organism: Homo sapiens
Source: Gene Ontology annotations
Aspect: cellular component
Further genes annotated only to more specific terms: 4115
Evidence codes: EXP inferred from experiment; HDA high-throughput direct assay; IBA biological aspect of ancestor; IC inferred by curator; IDA direct assay; IEA electronic annotation; IMP mutant phenotype; IPI physical interaction; ISS sequence or structural similarity; NAS non-traceable author statement; RCA reviewed computational analysis; TAS traceable author statement

A lipid bilayer along with all the proteins and protein complexes embedded in it and attached to it.

Genes annotated directly, continued:
- RNF213: located in, HDA PMID:19946888
- RNF40: located in, HDA PMID:19946888
- ROBO3: located in, NAS PMID:15105459; ISS; IEA
- ROBO4: located in, TAS PMID:14527427; IEA
- ROR1: located in, EXP PMID:27162350
- ROS1: located in, TAS PMID:3785223; IEA
- RPL10: located in, HDA PMID:19946888
- RPL10A (ribosomal protein L10a): located in, HDA PMID:19946888
- RPL10L: located in, HDA PMID:19946888
- RPL11: located in, HDA PMID:19946888
- RPL12: located in, HDA PMID:19946888
- RPL13: located in, HDA PMID:19946888
- RPL13A: located in, HDA PMID:19946888
- RPL14: located in, HDA PMID:19946888
- RPL18: located in, HDA PMID:19946888
- RPL18A: located in, HDA PMID:19946888
- RPL19: located in, HDA PMID:19946888
- RPL21: located in, HDA PMID:19946888
- RPL23: located in, HDA PMID:19946888
- RPL24: located in, HDA PMID:19946888
- RPL26: located in, HDA PMID:19946888
- RPL27: located in, HDA PMID:19946888
- RPL27A (ribosomal protein L27a): located in, HDA PMID:19946888
- RPL28: located in, HDA PMID:19946888
- RPL29: located in, HDA PMID:19946888
- RPL30: located in, HDA PMID:19946888
- RPL31: located in, HDA PMID:19946888
- RPL32: located in, HDA PMID:19946888
- RPL35: located in, HDA PMID:19946888
- RPL35A: located in, HDA PMID:19946888
- RPL36: located in, HDA PMID:19946888
- RPL3L: located in, HDA PMID:19946888
- RPL4: located in, HDA PMID:19946888
- RPL5: located in, HDA PMID:19946888
- RPL6: located in, HDA PMID:19946888
- RPL7: located in, HDA PMID:19946888
- RPL7A (ribosomal protein L7a): located in, IDA PMID:10848616; IEA
- RPL8 (ribosomal protein L8): located in, HDA PMID:19946888
- RPL9: located in, HDA PMID:19946888
- RPLP0: located in, HDA PMID:19946888
- RPLP2: located in, HDA PMID:19946888
- RPN1: located in, HDA PMID:19946888; IEA
- RPN2: located in, HDA PMID:19946888; IEA
- RPS10: located in, HDA PMID:19946888
- RPS11: located in, HDA PMID:19946888
- RPS12: located in, HDA PMID:19946888
- RPS13: located in, HDA PMID:19946888
- RPS14 (ribosomal protein S14): located in, HDA PMID:19946888
- RPS15: located in, HDA (part of mesenchymal stem cell; part of osteoblast) PMID:16210410; HDA PMID:19946888
- RPS15A: located in, HDA PMID:19946888
- RPS16: located in, HDA PMID:19946888
- RPS17: located in, HDA PMID:19946888
- RPS18: located in, HDA PMID:19946888
- RPS19: located in, HDA PMID:19946888
- RPS2: located in, HDA PMID:19946888
- RPS20: located in, HDA PMID:19946888
- RPS23: located in, HDA PMID:19946888
- RPS24: located in, HDA PMID:19946888
- RPS26: located in, HDA PMID:19946888
- RPS27A: located in, HDA PMID:19946888
- RPS3: located in, HDA PMID:19946888
- RPS4X: located in, HDA PMID:19946888
- RPS4Y1: located in, HDA PMID:19946888
- RPS5: located in, HDA PMID:19946888
- RPS6: located in, HDA PMID:19946888
- RPS6KC1: located in, EXP PMID:12077123; IEA
- RPS7: located in, HDA PMID:19946888
- RPS8: located in, HDA PMID:19946888; IEA
- RPS9: located in, HDA PMID:19946888
- RPSA: located in, HDA PMID:19946888
- RRAS2: located in, HDA (part of mesenchymal stem cell; part of osteoblast) PMID:16210410; IEA
- RRBP1: located in, HDA (part of mesenchymal stem cell; part of osteoblast) PMID:16210410
- RSL1D1: located in, HDA (part of mesenchymal stem cell; part of osteoblast) PMID:16210410
- RUSF1: located in, HDA PMID:19946888; IEA
- RUVBL1: located in, EXP PMID:11027681; IEA
- RYK: located in, NAS PMID:8726462; ISS
- RYR2: located in, IDA PMID:12443530; IEA
- SACK1B: is active in, IBA | located in, IDA PMID:22886302; IEA
- SAMD8: located in, NAS PMID:14685263
- SAMM50: located in, IDA PMID:15644312
- SBF1: is active in, IBA | located in, TAS PMID:9736772
- SBF2: is active in, IBA | located in, IDA PMID:15998640; IEA
- SCAMP1: located in, IDA PMID:15840657; IEA
- SCAMP2: located in, IDA PMID:15840657; IEA
- SCAMP5: located in, IDA PMID:19234194; IEA
- SCAP: located in, NAS PMID:11726962
- SCARB2: located in, TAS PMID:1374238; HDA PMID:19946888; IEA
- SCARF1: is active in, IBA | located in, IDA PMID:9395444; IEA
- SCCPDH: located in, HDA PMID:19946888
- SCD (stearoyl-CoA desaturase): located in, IDA PMID:18765284; HDA PMID:19946888
- SCIMP (SLP adaptor and CSK interacting membrane protein): located in, IDA PMID:21930792; IEA
- SCN2A: located in, IEA | part of, ISS
- SCN3B: located in, NAS PMID:10688874
- SCN5A: located in, IDA PMID:19074138; IEA
- SCN8A: located in, TAS PMID:9828131; IEA
- SCNN1D: located in, IDA (part of taste bud) PMID:19812697; IEA
- SCP2: located in, HDA PMID:19946888
- SCYL1: located in, HDA PMID:19946888
- SDC3: located in, IEA; ISS (part of prosomere)
- SDCBP: located in, NAS PMID:9391086
- SDF4 (stromal cell derived factor 4): located in, HDA PMID:19946888
- SDHC: located in, TAS PMID:9533030; IEA
- SEC22C: located in, TAS PMID:9501016
- SEC61A1: located in, IDA PMID:22375059; IEA
- SEC61B: is active in, IBA | located in, IDA PMID:22375059; NAS PMID:8107851
- SEC61G: located in, IDA PMID:22375059; IEA
- SEC62: located in, IDA PMID:22375059; TAS PMID:9020021
- SEC63: located in, IDA PMID:22375059
- SECTM1: located in, TAS PMID:9480746 | part of, IDA PMID:9480746
- SELPLG: located in, TAS PMID:7505206; TAS PMID:7541799; IEA
- SEMA4F: located in, TAS PMID:10051670; IEA
- SEMA5A: located in, ISS (part of prosomere); IEA
- SEMA6A: located in, NAS PMID:10993894
- SEMA7A: located in, HDA (part of mesenchymal stem cell; part of osteoblast) PMID:16210410
- SERBP1: located in, HDA PMID:19946888
- SERPINA5: located in, IDA PMID:7521127
- SERPINB1: located in, HDA PMID:19946888
- SERPINB9: located in, HDA PMID:19946888
- SGMS1: located in, HDA PMID:19946888
- SGTA (small glutamine rich tetratricopeptide repeat co-chaperone alpha): is active in, IBA | located in, IDA PMID:23246001; IEA
- SHANK1 (SH3 and multiple ankyrin repeat domains 1): located in, IDA PMID:10551867
- SIGIRR: located in, IMP PMID:10346978; IEA
- SIGLEC1: located in, NAS PMID:11133773
- SIGLEC6: located in, TAS PMID:9465907
- SIGLEC8: located in, TAS PMID:10625619; IEA
- SIGMAR1: located in, EXP PMID:11476895; IDA PMID:27042935; IDA PMID:8954936; EXP PMID:9341151; 2 more
- SIRPA: located in, TAS PMID:9062191; IEA
- SIRPG: located in, IDA PMID:15383453; IEA
- SLC11A2: located in, HDA PMID:19946888; IEA
- SLC12A1: located in, TAS PMID:7929272; IEA
- SLC12A2: located in, TAS PMID:7629105; IEA; RCA PMID:7629105
- SLC12A3: located in, TAS PMID:8670281; IEA
- SLC12A4: located in, TAS PMID:8663127; IEA
- SLC12A5: located in, IDA PMID:12106695; IEA
- SLC12A6: located in, NAS PMID:10187864; IEA
- SLC12A9: located in, TAS PMID:10871601; IEA
- SLC13A2: located in, TAS PMID:8967342; IEA
- SLC14A2: located in, TAS PMID:8647271; IEA
- SLC15A2: located in, IEA; RCA PMID:7756356
- SLC16A1 (solute carrier family 16 member 1): located in, TAS PMID:1429658; HDA PMID:19946888; TAS PMID:8124722; IEA
- SLC16A3: located in, TAS PMID:9425115; IEA
- SLC16A4: located in, TAS PMID:9425115
- SLC16A5: located in, TAS PMID:9425115; IEA
- SLC16A6: located in, TAS PMID:9425115; IEA
- SLC16A8: located in, TAS PMID:10493836; IEA
- SLC17A1: located in, TAS PMID:8288239; IEA
- SLC17A2: located in, TAS PMID:9149941
- SLC17A4: located in, TAS PMID:10319585
- SLC17A5: located in, TAS PMID:10581036
- SLC17A7: located in, IDA PMID:10820226; TAS PMID:8632143
- SLC18A2 (solute carrier family 18 member A2): located in, TAS PMID:8095030
- SLC19A2: located in, NAS PMID:10542220; IEA
- SLC19A3: located in, NAS PMID:11136550; IEA
- SLC1A1: located in, TAS PMID:7521911; IDA PMID:7914198; IEA; ISS (part of retina; part of capillary endothelial cell; part of retinal blood vessel endothelial cell)
- SLC1A2 (solute carrier family 1 member 2): located in, TAS PMID:7521911; IEA
- SLC1A3: located in, TAS PMID:7521911; IEA
- SLC1A4: located in, HDA PMID:19946888; IDA PMID:26041762; NAS PMID:8101838; IEA
- SLC1A5: located in, HDA PMID:19946888; IDA PMID:29872227; TAS PMID:8702519; IEA
- SLC1A6: located in, TAS PMID:7791878; IEA
- SLC20A1: located in, TAS PMID:8041748; IEA
- SLC20A2: located in, TAS PMID:8302848; IEA
- SLC22A1: located in, TAS PMID:9187257; IEA
- SLC22A12: located in, IDA PMID:12024214
- SLC22A16: located in, IDA PMID:12089149; IEA
- SLC22A2: located in, TAS PMID:9260930; IEA
- SLC22A3 (solute carrier family 22 member 3): located in, TAS PMID:9933568; IEA
- SLC22A7 (solute carrier family 22 member 7): located in, TAS PMID:9650585; IEA
- SLC23A2 (solute carrier family 23 member 2): located in, IC PMID:10471399; IEA
- SLC24A1: located in, TAS PMID:9478004; IEA
- SLC24A4: located in, IEA; ISS; ISS (part of brain)
- SLC25A12: located in, NAS PMID:9722566
- SLC25A15: located in, TAS PMID:10369256
- SLC25A17: located in, HDA PMID:19946888
- SLC25A24: located in, IDA PMID:24332718
- SLC25A3: located in, HDA PMID:19946888
- SLC25A31: located in, IDA PMID:27641616; IEA
- SLC25A4: located in, IDA PMID:27641616; IEA
- SLC25A5: located in, HDA PMID:19946888; IDA PMID:27641616; IEA
- SLC25A6: located in, IDA PMID:27641616; IEA
- SLC26A1 (solute carrier family 26 member 1): located in, TAS PMID:11087667; IEA
- SLC26A11 (solute carrier family 26 member 11): located in, IDA PMID:12626430; IEA
- SLC26A2: located in, TAS PMID:8528239; IEA
- SLC26A4: located in, TAS PMID:10192399; IEA
- SLC26A6: located in, IDA PMID:11087667; IDA PMID:12444019; IEA; ISS
- SLC26A8: located in, EXP PMID:11278976; IEA
- SLC27A1: located in, HDA PMID:19946888; IEA
- SLC27A3: located in, HDA PMID:19946888
- SLC27A4: located in, HDA PMID:19946888; IEA
- SLC28A2: located in, TAS PMID:9435697; IEA
- SLC29A1: located in, HDA PMID:19946888; TAS PMID:8986748; IEA
- SLC2A1: located in, IDA (part of erythrocyte) PMID:10227690; IDA (part of erythrocyte) PMID:1714544; TAS PMID:3028891; TAS PMID:9462754; 2 more
- SLC2A10: is active in, IBA | located in, NAS PMID:11247674; IEA
- SLC2A13: located in, IEA; ISS (part of neuron; part of glial cell; part of brain)
- SLC2A2: located in, TAS PMID:8027028; IEA
- SLC2A3: located in, IDA PMID:26176916; IEA
- SLC2A4: located in, TAS PMID:2649253; IEA
- SLC2A6: is active in, IBA | located in, NAS PMID:10970791; IEA
- SLC2A9: located in, NAS PMID:10860667; IEA
- SLC30A5: located in, IDA PMID:11904301; IEA
- SLC31A2: located in, EXP PMID:17944601; IEA
- SLC33A1: located in, HDA PMID:19946888; TAS PMID:9096318; IEA
- SLC34A2: located in, IDA PMID:10329428; NAS PMID:10610722; IEA
- SLC35B2: located in, IDA PMID:12716889; NAS PMID:12716889
- SLC37A1: located in, HDA PMID:19946888; IEA
- SLC37A4: located in, HDA PMID:19946888; NAS PMID:9428641; IEA
- SLC38A1: located in, NAS PMID:10891391; IEA
- SLC39A1: located in, TAS PMID:10610721; IEA
- SLC39A13: located in, IDA PMID:21917916; IEA
- SLC39A14: located in, IDA PMID:21917916; IEA
- SLC39A7: located in, TAS PMID:8812499; IEA
- SLC3A1: located in, TAS PMID:8054986; IEA
- SLC3A2: located in, HDA PMID:19946888; NAS PMID:3476959
- SLC40A1: located in, TAS PMID:10747949; IEA
- SLC44A1: located in, TAS PMID:10677542; HDA PMID:19946888
- SLC44A2: is active in, IBA | located in, TAS PMID:10677542
- SLC44A4: located in, EXP PMID:24379411; EXP PMID:26828122; IEA
- SLC45A1: is active in, IBA | located in, EXP PMID:28434495
- SLC46A2: is active in, IBA | located in, NAS PMID:10978518
- SLC4A1: located in, NAS PMID:1527044; IEA
- SLC4A10: located in, NAS PMID:10993873; IEA
- SLC4A2: located in, HDA PMID:19946888; TAS PMID:3015590; IEA
- SLC4A3: located in, TAS PMID:7923606; IEA
- SLC4A4: is active in, IDA PMID:10069984 | located in, IDA (part of astrocyte) PMID:27717805; IEA
- SLC4A5: located in, NAS PMID:10978526; IEA
- SLC4A7: located in, NAS PMID:10347222; IDA (part of astrocyte) PMID:27717805; IEA
- SLC4A8: located in, IEA; ISS (part of oocyte; part of brain)
- SLC5A2: located in, TAS PMID:8244402; IEA
- SLC5A3: located in, TAS PMID:7789985; IEA
- SLC5A5: located in, TAS PMID:9388506; IEA
- SLC5A6: located in, TAS PMID:9516450; IEA
- SLC5A7 (solute carrier family 5 member 7): located in, IDA PMID:11027560; IEA
- SLC61A1: located in, HDA PMID:19946888; IEA
- SLC67A1: located in, HDA PMID:19946888; NAS PMID:9499412; NAS PMID:9751628
- SLC6A1: located in, TAS PMID:2387399; TAS PMID:8530094; IEA
- SLC6A11: located in, TAS PMID:1400419; IEA
- SLC6A12: located in, TAS PMID:7861179; IEA
- SLC6A14: located in, TAS PMID:10446133; IEA
- SLC6A15: located in, NAS PMID:11112352; IDA PMID:16226721; IEA
- SLC6A2: located in, TAS PMID:2008212; IEA
- SLC6A3: located in, TAS PMID:8628395; IEA
- SLC6A5: located in, TAS PMID:9845349; IEA
- SLC6A6: located in, TAS PMID:8010975; IEA
- SLC6A7: located in, TAS PMID:7651355; IEA
- SLC6A8: located in, TAS PMID:7953292; IEA
- SLC6A9: located in, TAS PMID:8183239; IEA
- SLC75A1: located in, TAS PMID:8353488
- SLC7A1: located in, HDA PMID:19946888; IEA
- SLC7A10: located in, TAS PMID:10734121; IEA
- SLC7A11: located in, TAS PMID:10206947; IEA
- SLC7A4: located in, TAS PMID:9598310; IEA
- SLC7A5: located in, HDA PMID:19946888; IDA PMID:30867591; IEA
- SLC9A1 (solute carrier family 9 member A1): located in, TAS PMID:8283968; IEA
- SLC9A2 (solute carrier family 9 member A2): located in, TAS PMID:7683411; IEA
- SLC9A5: located in, TAS PMID:9933641; IEA
- SLC9A7: located in, IDA PMID:11279194; IEA
- SLCO1B1: located in, TAS PMID:10358072; IEA
- SLCO2A1 (solute carrier organic anion transporter family member 2A1): located in, TAS PMID:8787677; IEA
- SLIT2: located in, NAS PMID:16439689
- SLN: located in, NAS PMID:9367679; IEA
- SLU7: located in, HDA PMID:19946888
- SMAD1: located in, NAS PMID:8663601
- SMARCA4: located in, HDA PMID:19946888
- SNCA: located in, IDA PMID:24936070; IEA
- SND1: located in, HDA (part of mesenchymal stem cell; part of osteoblast) PMID:16210410
- SNF8 (SNF8 subunit of ESCRT-II): located in, IDA PMID:23171048
- SNN: is active in, IBA | located in, IDA PMID:16246365; IEA
- SNRNP200: located in, HDA (part of mesenchymal stem cell; part of osteoblast) PMID:16210410
- SNTB2: located in, TAS PMID:8576247; IEA
- SNX1: located in, IDA PMID:9819414
- SNX15: located in, NAS PMID:11085978; IEA
- SNX17 (sorting nexin 17): located in, NAS PMID:12169628
- SNX2: located in, IDA PMID:9819414; IEA
- SNX33: located in, IDA PMID:18353773; IEA
- SNX4: located in, IDA PMID:9819414
- SOAT1: located in, IDA PMID:9756919; IEA
- SORCS1: is active in, IBA | located in, IDA PMID:12482870; IEA
- SORCS2: is active in, IBA | located in, NAS PMID:11499680; IEA
- SORCS3: located in, NAS PMID:11499680; IEA
- SORD: located in, IDA PMID:8487505
- SORL1: is active in, IBA | located in, IDA PMID:14764453; IEA
- SPAG8: located in, NAS PMID:8788182
- SPAST: located in, EXP PMID:19000169; IEA
- SPHK2: located in, IDA PMID:10751414; IEA
- SPINT1: located in, TAS PMID:9045658
- SPINT2: located in, TAS PMID:9434156
- SPN: located in, HDA PMID:19946888; IEA
- SPPL2A: located in, EXP PMID:15385547; IDA PMID:2313285; IEA
- SPPL2B: located in, EXP PMID:15385547; IDA PMID:2313285; IEA
- SPPL3: located in, EXP PMID:15385547; IDA PMID:2313285; IEA
- SPRY2: located in, IEA; ISS (part of cardiocyte)
- SPTAN1: located in, TAS PMID:2307671; IEA
- SPTBN4 (spectrin beta, non-erythrocytic 4): located in, IDA PMID:11086001
- SPTBN5: located in, NAS PMID:10764729
- SQLE: located in, IDA PMID:30626872; IEA
- SRI: located in, IDA PMID:10748169; IDA (part of cardiac ventricle) PMID:17130302; IEA
- SRPRA: located in, NAS PMID:16439358; IDA PMID:22375059
- SRPRB: located in, NAS PMID:16439358; IDA PMID:22375059
- SRPX (sushi repeat containing protein X-linked): located in, TAS PMID:8634708
- SSR1: located in, TAS PMID:8050590
- SSR2: located in, TAS PMID:7789174; IEA
- ST3GAL1: is active in, IBA | located in, HDA PMID:19946888
- ST3GAL4: located in, HDA PMID:19946888
- ST3GAL5: located in, TAS PMID:10092602
- ST3GAL6: located in, NAS PMID:10206952
- ST6GALNAC6: located in, TAS PMID:10702226
- ST8SIA1: located in, TAS PMID:8195250
- STAG2: located in, HDA PMID:19946888
- STAMBP: located in, EXP PMID:17261583; IEA
- STAMBPL1: is active in, IBA | located in, HDA PMID:19946888
- STARD3NL: located in, HDA PMID:19946888
- STAU1: located in, HDA PMID:19946888
- STAU2: located in, HDA PMID:19946888
- STBD1: is active in, IBA | located in, IDA PMID:20810658
- STEAP1: located in, HDA PMID:19946888
- STEAP4: located in, IDA PMID:30337524
- STK26 (serine/threonine kinase 26): located in, IDA PMID:27807006
- STOM (stomatin): located in, HDA PMID:19946888; IEA
- STS: located in, TAS PMID:2668275
- STT3A: located in, HDA PMID:19946888; IEA
- STT3B: located in, HDA PMID:19946888; IEA
- STX16: located in, IDA PMID:9587053; IEA
- STX4: located in, IDA PMID:7690687; IEA
- SUCO: is active in, IBA | located in, IEA; ISS
- SVEP1: located in, EXP PMID:16206243; IEA
- SVIP: located in, IDA PMID:17872946; IEA
- SYAP1: located in, EXP PMID:23300339; IEA
- SYNCRIP: located in, HDA (part of mesenchymal stem cell; part of osteoblast) PMID:16210410; HDA PMID:19946888
- SYNE1: located in, IDA PMID:11792814; IEA
- SYNE3: located in, HDA PMID:19946888; IEA
- SYNGR1 (synaptogyrin 1): located in, NAS PMID:9760194; IEA
- SYNGR2: located in, NAS PMID:9760194; IEA
- SYNGR3: located in, NAS PMID:9760194; IEA
- SYPL1: located in, TAS PMID:1730063; IEA
- SYVN1: located in, HDA PMID:19946888
- TAB2: located in, EXP PMID:10882101; EXP PMID:24434549; IEA
- TACSTD2: located in, TAS PMID:8382772; IEA
- TAP1: is active in, IBA | located in, HDA PMID:19946888; IDA PMID:8955196; IEA
- TAP2: is active in, IBA | located in, HDA PMID:19946888; IDA PMID:8955196; IEA
- TAPT1: located in, TAS PMID:10640539; IEA
- TAS1R1: located in, IC PMID:11917125; IEA
- TAS1R2: located in, IC PMID:11917125; IEA
- TAS1R3 (taste 1 receptor member 3): located in, IC PMID:11917125; IEA
- TAS2R1: is active in, IBA | located in, IC PMID:20022913; IEA
- TAS2R10: is active in, IBA | located in, IC PMID:20022913; IEA
- TAS2R13: is active in, IBA | located in, IC PMID:20022913; IEA
- TAS2R14: is active in, IBA | located in, IC PMID:16720576; IC PMID:20022913; IEA
- TAS2R16: is active in, IBA | located in, IC PMID:20022913; IEA
- TAS2R19: is active in, IBA | located in, IDA PMID:20022913; IEA
- TAS2R3: is active in, IBA | located in, IC PMID:20022913; IEA
- TAS2R30: is active in, IBA | located in, IC PMID:20022913; IEA
- TAS2R31: is active in, IBA | located in, IC PMID:20022913; IEA
- TAS2R38: is active in, IBA | located in, IC PMID:20022913; IEA
- TAS2R39 (taste 2 receptor member 39): is active in, IBA | located in, IC PMID:20022913; IEA
- TAS2R4: is active in, IBA | located in, IC PMID:20022913; IEA
- TAS2R40: is active in, IBA | located in, IC PMID:20022913; IEA
- TAS2R41: is active in, IBA | located in, IDA PMID:20022913; IEA
- TAS2R42: is active in, IBA | located in, IDA PMID:20022913; IEA
- TAS2R43: is active in, IBA | located in, IC PMID:16720576; IC PMID:20022913; IEA
- TAS2R45: is active in, IBA | located in, IDA PMID:20022913; IEA
- TAS2R46: is active in, IBA | located in, IC PMID:20022913; IEA
- TAS2R5: is active in, IBA | located in, IC PMID:20022913; IEA
- TAS2R50: is active in, IBA | located in, IC PMID:20022913; IEA
- TAS2R60: is active in, IBA | located in, IDA PMID:20022913; IEA
- TAS2R7: is active in, IBA | located in, IC PMID:20022913; IEA
- TAS2R8: is active in, IBA | located in, IC PMID:20022913; IEA
- TBC1D10C: located in, HDA PMID:19946888
- TBC1D8 (TBC1 domain family member 8): located in, TAS PMID:10373574
- TEX2: located in, NAS PMID:16449791
- TFRC: located in, NAS PMID:1871153; IEA
- TGFBR2: located in, IDA PMID:7852346; IEA
- TGFBRAP1: is active in, IBA | located in, IDA PMID:11278302
- TGM1: located in, IDA PMID:8824274
- TLR1: located in, NAS PMID:11081518; IEA
- TLR10: located in, TAS PMID:11267672; IEA
- TLR3: located in, NAS PMID:12054664
- TM9SF1: is active in, IBA | located in, TAS PMID:9332367; IEA
- TMBIM6: located in, HDA PMID:19946888; NAS PMID:9660918; IEA
- TMEFF2: located in, NAS PMID:10903839; NAS PMID:10987305; IEA
- TMEM123: located in, NAS PMID:11481458; IEA
- TMEM132D: is active in, IBA | located in, NAS PMID:12966072; IEA
- TMEM151A: is active in, IBA | located in, IMP PMID:34518509
- TMEM237: located in, HDA PMID:19946888; IEA
- TMEM245: is active in, IBA | located in, NAS PMID:10564813; IEA
- TMEM258: located in, IDA PMID:28716842; IEA
- TMEM260: located in, EXP PMID:28318500; IEA
- TMEM59L: located in, TAS PMID:10527841
- TMEM86B (transmembrane protein 86B): is active in, IBA | located in, IDA PMID:21515882; IEA
- TMIGD3 (transmembrane and immunoglobulin domain containing 3): located in, IDA PMID:27886186; IEA
- TMPO: located in, HDA PMID:19946888
- TMPRSS13: located in, NAS PMID:11267681; IEA
- TMPRSS3: located in, NAS PMID:11068177; NAS PMID:11137999; IEA
- TMPRSS4: located in, NAS PMID:10825129; IEA
- TMT1A: located in, EXP PMID:18477614; IEA
- TNC: located in, HDA (part of mesenchymal stem cell; part of osteoblast) PMID:16210410
- TNF: located in, TAS (part of microglial cell; part of astrocyte; part of neuron; part of central nervous system) PMID:24966471; IEA
- TNFRSF17: located in, TAS PMID:1396583
- TNFRSF19: located in, NAS PMID:10809768; IEA
- TNFRSF1A (TNF receptor superfamily member 1A): located in, TAS PMID:24966471
- TNFRSF1B: located in, TAS PMID:24966471; IEA
- TNFRSF6B: located in, NAS PMID:35604387
- TNFSF13B: located in, NAS PMID:12867412; IEA
- TNFSF14 (TNF superfamily member 14): located in, NAS PMID:35604387; IEA
- TNFSF15: located in, NAS PMID:9872942; IEA
- TNK1: located in, IDA PMID:10873601; IEA
- TNK2 (tyrosine kinase non receptor 2): located in, HDA PMID:19946888
- TOM1: is active in, IBA | located in, IDA PMID:14613930
- TOMM22: located in, IDA PMID:15644312; HDA PMID:19946888
- TOMM34: located in, HDA PMID:19946888; TAS PMID:9324309
- TOMM40: located in, IDA PMID:15644312
- TOMM70: located in, HDA PMID:19946888
- TOR1A: located in, IDA PMID:23569223
- TPM4 (tropomyosin 4): located in, HDA (part of mesenchymal stem cell; part of osteoblast) PMID:16210410
- TPRA1: located in, TAS PMID:10342878; IEA
- TPST1: located in, TAS PMID:9501187
- TPTE (transmembrane phosphatase with tensin homology): located in, TAS PMID:10598804; IEA
- TRAM1: located in, TAS PMID:1315422; IEA
- TRAP1: located in, HDA PMID:19946888
- TRBC1: located in, NAS PMID:6336315
- TRDN: located in, TAS PMID:7588753; IEA
- TREM2: located in, IDA (part of myeloid dendritic cell) PMID:11602640
- TREML1: located in, NAS PMID:12645956
- TRPC6: located in, IDA PMID:23171048; IEA
- TRPM4: located in, IDA PMID:29217581; IEA
- TRPM5: located in, TAS PMID:10607831; IEA
- TRPV1: located in, IDA PMID:10201375; IEA
- TRPV4: located in, NAS PMID:11025659; IEA
- TSC1: located in, IDA PMID:16636147
- TSC2: located in, IDA PMID:16636147; IEA
- TSPAN1: located in, IDA PMID:12115476; IEA
- TSPAN12: located in, TAS PMID:10719184; IEA
- TSPAN13: located in, TAS PMID:10719184; IEA
- TSPAN16: located in, TAS PMID:10500248; IEA
- TSPAN2: located in, TAS PMID:9714763; IEA
- TSPAN31: located in, TAS PMID:8134123; IEA
- TTK: located in, HDA PMID:19946888
- TTPAL: located in, HDA PMID:19946888
- TTYH1 (tweety family member 1): is active in, IEA | located in, TAS PMID:10950931; IEA
- TUBGCP2: located in, HDA PMID:19946888
- TUBGCP3: located in, HDA PMID:19946888
- TUBGCP4: located in, HDA PMID:19946888
- TUBGCP6: located in, HDA PMID:19946888
- TUFM (Tu translation elongation factor, mitochondrial): located in, HDA PMID:19946888
- TXLNA: located in, HDA PMID:19946888
- TYROBP (transmembrane immune signaling adaptor TYROBP): located in, TAS (part of microglial cell; part of oligodendrocyte; part of brain) PMID:15601948
- TYSND1: located in, HDA PMID:19946888
- UBIAD1: located in, IDA PMID:11314041; IEA
- UBL4A: located in, IDA PMID:23246001
- UBR4: located in, HDA PMID:19946888
- UBR5: located in, HDA PMID:19946888
- UBXN6 (UBX domain protein 6): located in, IDA PMID:19275885; IEA
- UFL1: located in, HDA (part of mesenchymal stem cell; part of osteoblast) PMID:16210410
- UGT2B17: located in, TAS PMID:8798464
- UGT2B7: located in, TAS PMID:2159463
- UMOD: located in, IDA PMID:2249987
- UNC13B (unc-13 homolog B): located in, IDA PMID:9607201; IEA
- UNC5CL (unc-5 family C-terminal like): located in, IDA PMID:22158417; IEA
- UNC93A: located in, NAS PMID:12381271
- UPK1B: located in, NAS PMID:9818021; NAS PMID:9935153; IEA
- USO1: located in, HDA PMID:19946888
- USP9X (ubiquitin specific peptidase 9 X-linked): located in, HDA PMID:19946888
- UST: located in, TAS PMID:10187838; IEA
- UTRN: located in, TAS PMID:1426262
- UTS2R: located in, TAS PMID:8666380; IEA
- VAMP2: located in, IDA (part of neutrophil; part of eosinophil) PMID:16677249; IDA PMID:22375059; IEA
- VAMP3: located in, TAS PMID:9885218; IEA
- VAMP7 (vesicle associated membrane protein 7): located in, IDA (part of neutrophil; part of eosinophil) PMID:16677249; IEA
- VAMP8: located in, IDA (part of neutrophil; part of eosinophil) PMID:16677249; TAS PMID:9614193; IEA
- VCAN: located in, HDA (part of mesenchymal stem cell; part of osteoblast) PMID:16210410
- VDAC1: located in, IDA PMID:27641616; ISS; IEA
- VDAC2: located in, IDA PMID:27641616; IEA
- VDAC3: located in, IDA PMID:27641616; IEA
- VLDLR: located in, IDA PMID:15082773
- VMA22: located in, HDA PMID:19946888
- VNN1: located in, TAS PMID:17145956
- VPS41: located in, IDA PMID:11412045
- VPS50 (VPS50 subunit of EARP/GARPII complex): located in, HDA PMID:19946888; ISS; IEA
- VPS51: is active in, IBA | located in, IDA PMID:25799061; TAS PMID:9615229
- VPS52 (VPS52 subunit of GARP complex): located in, IDA PMID:25799061
- VPS53: located in, IDA PMID:25799061
- VSIG2: located in, TAS PMID:9862345; IEA
- WDFY3: located in, IDA PMID:15292400; IEA
- WDR11: located in, HDA PMID:19946888
- WIPI2: colocalizes with, IDA (existence overlaps autophagosome assembly) PMID:25578879
- WNK1: located in, ISS (part of brain)
- WNK4: located in, ISS (part of brain; part of lens fiber); IEA
- WRNIP1: located in, HDA PMID:19946888
- WWP2: located in, HDA PMID:19946888
- XAB2: located in, HDA PMID:19946888
- XBP1: located in, EXP PMID:19394296; IEA
- XK (X-linked Kx blood group antigen, Kell and VPS13A binding protein): located in, TAS PMID:8004674; TAS PMID:9647734; IEA
- XPNPEP2: located in, TAS PMID:9375790
- XPO1: located in, HDA PMID:19946888
- XRCC5: located in, HDA PMID:19946888
- XRCC6 (X-ray repair cross complementing 6): located in, HDA PMID:19946888; TAS PMID:2917966
- XRN1: located in, HDA PMID:19946888
- XRN2: located in, HDA PMID:19946888
- YME1L1: located in, HDA PMID:19946888; IEA
- YWHAB: located in, HDA PMID:19946888
- YWHAE: located in, HDA PMID:19946888
- YWHAG: located in, HDA PMID:19946888
- YWHAQ: located in, HDA PMID:19946888
- ZDHHC13: located in, HDA PMID:19946888
- ZDHHC20: located in, HDA PMID:19946888
- ZDHHC3: located in, HDA PMID:19946888
- ZDHHC5: located in, HDA PMID:19946888; IEA
- ZFYVE1: colocalizes with, IDA (existence overlaps autophagosome assembly) PMID:25578879
- ZMPSTE24: located in, HDA PMID:19946888; IEA
- ZNRF1: is active in, IBA | located in, IDA PMID:22797923; IEA
- ZW10: located in, HDA PMID:19946888

Genes annotated directly: located in, IEA; ISS (23):
STX1B, NSG2, TENM3, UPK1A, KCNAB1, CDS1, SV2B, RPH3A, NSG1, SLC26A3, VSTM5, TLR2, SLC39A12, MGST1, TGFBR1, FZD6, SYT6, SLC35A1, RYR3, KDELR2, KCNC2, SLC15A1, AQP7B

Genes annotated directly: located in, IEA (2870):
OR4F5, PTH1R, RHBDL3, MMP2, KLRG2, GDI2, STX11, CLRN3, KCNJ3, CHRNA1, OR7D2, ATP8A2, SMIM8, VSIR, FAM194C, EVI2B, SLC19A4P, OR5K2, MC3R, SMIM42, LSMEM1, OR10H2, NAT14, CLDN2, OR5B12,
PODXL, OR14L1, MUC12, DCTN2, CD3D, SLC7A14, AQP7, GPD1L, OR5AP2, STX3, STON1, SLC30A3, HS6ST1, MUSK, OR10S1, SHISA6, FERMT2, PCDHGA1, OR2W5, RAPSN, CMTM2, FGFR3, SFXN5, TMEM14B, TCTA,
ADRA1D, TMEM44, OR5G3, PIEZO2, SCAMP3, TMEM247, TMEM200C, TENM1, LRFN2, FFAR3, GFAP, LOXL2, PTH2R, OR51A2, NOL3, MPIG6B, CLEC1A, ADAM32, IGSF6, OXER1, PKN2, GPR37, CALHM5, CMTM1, SSR4,
HCN1, IL2RA, SLC22A13, TMEM191B, SLC24A3, CYBB, TRPM8, NALF2, CNGA3, OR10D3, BMPR2, SEC11B, ABCG4, PCDHGC5, PCDH20, MSRA, RIT1, SLC22A15, LPAR5, CDHR2, CDH11, SPECC1, GHSR, OR52K2, STX19,
ABCA9, APRG1, PLD5, RGSL1, TMEM269, TLCD3A, GLRB, OR10W1, A0ABB0MV19, GPR142, TMEM92, TMEM63A, SLC8A2, TRAM2, GREB1L, OR2A1, KCNQ4, CMTM4, C19orf38, PLAAT1, HS6ST3, ATP2B2, MRAS, CCDC167, SLC1A7,
B3GNT7, THBD, GPR157, YIPF5, ATP6V0E1, OGFRL1, PLEK2, IMMP2L, CLCNKB, GPR141, LGR4, LIM2, ABCG5, COL6A2, LOC124905359, FXYD6, ADRB1, OR8K5, XCR1, TBC1D3C, CLDN23, GRM1, SLC9A3, HIGD1C, GPRC5C,
SYT1, TNFSF12, PRKCA, ART1, OR52E1, CACNA2D2, APLP1, MYO9A, LDLRAD2, HYAL4, GABRR1, IFI6, SPATA31C1, FZD4, TPCN1, SIGLEC15, LRRC66, CD28, OR52E6, TMEM200B, OR2J2, GUCA1A, OR1D5, KCNJ8, INSRR,
FNDC9, HTR3A, UGT3A1, OR4C46, CLDN15, CORIN, PTCHD1, OR1E1, OR2B2, COQ2, OR5H6, CTXN3, LGR5, MDGA2, PPM1L, VEGFD, TMEM212, GPRC5D, PCDHA11, ADRB3, TMTC3, OR5T2, LTA, TACR1, CPOX,
HCAR2, SLC16A7, YKT6, TMEM220, OXTR, OR8D1, HTR3B, ACVRL1, BAMBI, PTK6, EXTL2, SLC35E1, FNDC4, SLC5A9, OR2W1, GDPD5, PCDHA13, PERP, RHBDF1, CEMIP, RAP1A, OR1G1, GJA1, CYP4Z2P, SLC5A1,
CTAGE8, TRPM3, MAN1C1, CDH20, SCN3A, CERS5, SEL1L2, OR13C2, OR1L4, CHRNA5, GXYLT2, PCDHGA2, OR9Q1, SYTL3, TAPBP, MUC22, C19orf18, KCNJ11, DOC2A, CDH6, TMEM101, STK38L, ACER2, GPR158, TMEM231,
DAPP1, OR5AK2, MYADM, DCBLD1, ABCA13, SLC5A11, CXCR3, OR4K2, UQCRFS1P1, MS4A15, SPG7, GABRG2, DCHS2, SLC38A12, NRN1L, NINJ2, C1QTNF5, OPRD1, OR4K1, CNGB3, CDH10, SRC, ARMC5, UNC5A, KIAA1549L,
SV2A, OR2T27, IL4R, SMIM20, OR2L2, GRIK5, EPHX4, LITAFD, SVOPL, PLXNA1, CLCN2, CLCN1, LRRN4, EGF, TMEM161A, OR1F1, OR5K4, PGBD1, OPRL1, TACR2, MATK, TECRL, ABCA8, AFG3L2, OR52Z1,
SCTR, CRELD1, TMEM218, OR6S1, GRIK4, OR4B1, AP2S1, GPR55, ABCA10, ORMDL3, MALRD1, TMEM80, F2R, CHRM5, KANTR, TESC, OR10H4, GPA33, TMEM140, OR4K17, CDCP2, TMEM236, OR4N2, F2RL3, AADAC

Identifier: GO:0016020
Parent terms: is a cellular anatomical structure
Child terms with annotated genes: annulate lamellae (5); plasma membrane (5970); clathrin-coated pit (73); outer membrane (274); extrinsic component of membrane (169); organelle membrane (3921); phagophore assembly site membrane (20); nuclear outer membrane-endoplasmic reticulum membrane network (1317); coated membrane (96); side of membrane (672); plasma membrane region (1373); membrane protein complex (1307); membrane microdomain (303)
